# HOMEZ

Organism: Homo sapiens
Source: miEAA, miRTarBase mature

microRNAs (44):
hsa-miR-1273h-5p, hsa-miR-155-5p, hsa-miR-1827, hsa-miR-203a-3p, hsa-miR-208a-5p, hsa-miR-208b-5p, hsa-miR-25-5p, hsa-miR-30b-3p, hsa-miR-3160-3p, hsa-miR-3180-5p, hsa-miR-3185, hsa-miR-3192-5p, hsa-miR-3622b-5p, hsa-miR-3689a-3p, hsa-miR-3689b-3p, hsa-miR-3689c, hsa-miR-3929, hsa-miR-4327, hsa-miR-4478, hsa-miR-4487, hsa-miR-455-3p, hsa-miR-4649-3p, hsa-miR-4722-5p, hsa-miR-4724-5p, hsa-miR-4756-3p,
hsa-miR-4768-3p, hsa-miR-485-5p, hsa-miR-490-3p, hsa-miR-5186, hsa-miR-5197-5p, hsa-miR-520a-5p, hsa-miR-525-5p, hsa-miR-558, hsa-miR-6499-3p, hsa-miR-6516-5p, hsa-miR-665, hsa-miR-6779-5p, hsa-miR-6780a-5p, hsa-miR-6808-5p, hsa-miR-6884-5p, hsa-miR-6893-5p, hsa-miR-7160-5p, hsa-miR-7851-3p, hsa-miR-940
